Organism: Homo sapiens
Source: TFLink, small- and large-scale evidence

Targets (18):
- MAST1 (microtubule associated serine/threonine kinase 1)
- DHX58 (DExH-box helicase 58)
- STAT1 (signal transducer and activator of transcription 1)
- REEP2 (receptor accessory protein 2)
- PEX3 (peroxisomal biogenesis factor 3)
- RASGRP3 (RAS guanyl releasing protein 3)
- NDUFS7 (NADH:ubiquinone oxidoreductase core subunit S7)
- ELOA3DP (elongin A3 family member D, pseudogene)
- PLEKHG2 (pleckstrin homology and RhoGEF domain containing G2)
- LTBP4 (latent transforming growth factor beta binding protein 4)
- ACADS (acyl-CoA dehydrogenase short chain)
- RAD51B (RAD51 paralog B)
- GYS1 (glycogen synthase 1)
- EMC1 (ER membrane protein complex subunit 1)
- BAG3 (BAG cochaperone 3)
- SYNE1 (spectrin repeat containing nuclear envelope protein 1)
- ADM (adrenomedullin)
- FUS (FUS DNA/RNA binding protein)

Transcription factor: GTF3A (general transcription factor IIIA)
